GO term: pyruvate dehydrogenase complex
Species: Schizosaccharomyces pombe
Database: Gene Ontology annotations
Description: A multi-enzyme complex that catalyzes the oxidative decarboxylation of pyruvate to form acetyl-CoA. The complex comprises multiple copies of three enzymes referred to as E1, E2 and E3: pyruvate dehydrogenase (E1, which may be a homodimer or a heterotetramer of two alpha and two beta subunits, depending on species), dihydrolipoamide S-acetyltransferase (E2), and dihydrolipoamide dehydrogenase (E3). Additional proteins may also be present.
Identifier: GO:0045254
Synonyms: pyruvate dehydrogenase complex (lipoamide)
Parent terms: is a alpha-ketoacid dehydrogenase complex; is a acetyltransferase complex
Aspect: cellular component
Evidence codes: IBA biological aspect of ancestor; IEA electronic annotation; ISO sequence orthology

Genes annotated directly (5):
- dld1 (dihydrolipoamide dehydrogenase Dld1): part of, ISO
- lat1 (dihydrolipoamide S-acetyltransferase E2 Lat1): part of, IEA; IBA
- pda1 (pyruvate dehydrogenase e1 component alpha subunit Pda1): part of, IBA
- pdb1 (pyruvate dehydrogenase e1 component beta subunit Pdb1): part of, IBA
- pdx1 (pyruvate dehydrogenase Pdx1): part of, IEA; IBA
